Organism: Homo sapiens
Source: Enrichr library Rummagene signatures
Set type: gene sets mined from supplementary tables of open-access papers
Resource: https://rummagene.com/

Labelled down (27):
- ANTXR2 (ANTXR cell adhesion molecule 2)
- CCL4 (C-C motif chemokine ligand 4)
- CCL4L1 (C-C motif chemokine ligand 4 like 1)
- CCL4L2 (C-C motif chemokine ligand 4 like 2)
- CCR7 (C-C motif chemokine receptor 7)
- CD2 (CD2 molecule)
- DDX3X (DEAD-box helicase 3 X-linked)
- DUSP16 (dual specificity phosphatase 16)
- DUSP4 (dual specificity phosphatase 4)
- GATA3 (GATA binding protein 3)
- GLRX (glutaredoxin)
- GLS (glutaminase)
- GPR183 (G protein-coupled receptor 183)
- HSP90AA1 (heat shock protein 90 alpha family class A member 1)
- HSP90AA4P (heat shock protein 90 alpha family class A member 4, pseudogene)
- HSPE1 (heat shock protein family E (Hsp10) member 1)
- KLRB1 (killer cell lectin like receptor B1)
- LEF1 (lymphoid enhancer binding factor 1)
- MAF (MAF bZIP transcription factor)
- RBPJ (recombination signal binding protein for immunoglobulin kappa J region)
- RPS6KA3 (ribosomal protein S6 kinase A3)
- S100A11 (S100 calcium binding protein A11)
- S100A4 (S100 calcium binding protein A4)
- SRGN (serglycin)
- TBC1D4 (TBC1 domain family member 4)
- TNFRSF18 (TNF receptor superfamily member 18)
- UBC (ubiquitin C)

Set: PMC9589005-mmc2.xlsx-DP DN 7-Unnamed 0
Study: PMC9589005
